Organism: Mus musculus
Source: miEAA, NPInter mature

microRNAs (4):
mmu-miR-122-5p, mmu-miR-28a-3p, mmu-miR-708-3p, mmu-miR-871-5p

microRNA set: Wdr81
